# Leukemia_Boag07_100genes_pre-BALLvCD34_UP

Organism: Homo sapiens
Source: GeneSigDB
Tissue: Leukemia
Study organism: Human
Platform: affy_U133A
Source paper: PMID 17760805, SuppTableS2a1

Supplementary Table S2a The top 200 probe sets differentially expressed in pre-B ALL  compared to CD34+ cells. Genes up-regulated in pre-B ALL  **The absolute fold-change in expression between the pre-B ALL and CD34+ specimens

Genes (79):
- AC110814.1
- AMZ2 (archaelysin family metallopeptidase 2)
- ARHGEF10 (Rho guanine nucleotide exchange factor 10)
- ARHGEF4 (Rho guanine nucleotide exchange factor 4)
- ATG4A (autophagy related 4A cysteine peptidase)
- BMP2 (bone morphogenetic protein 2)
- CACNB3 (calcium voltage-gated channel auxiliary subunit beta 3)
- CALM1 (calmodulin 1)
- CAMSAP2 (calmodulin regulated spectrin associated protein family member 2)
- CCL17 (C-C motif chemokine ligand 17)
- CCN2 (cellular communication network factor 2)
- CEACAM6 (CEA cell adhesion molecule 6)
- CHD7 (chromodomain helicase DNA binding protein 7)
- CLIP2 (CAP-Gly domain containing linker protein 2)
- CSRP2 (cysteine and glycine rich protein 2)
- DCHS1 (dachsous cadherin-related 1)
- DENND3 (DENN domain containing 3)
- DGKD (diacylglycerol kinase delta)
- DLG3 (discs large MAGUK scaffold protein 3)
- DPEP1 (dipeptidase 1)
- DUSP6 (dual specificity phosphatase 6)
- DYRK3 (dual specificity tyrosine phosphorylation regulated kinase 3)
- ECM1 (extracellular matrix protein 1)
- EFNB1 (ephrin B1)
- EFNB2 (ephrin B2)
- ETS2 (ETS proto-oncogene 2, transcription factor)
- FGFR1 (fibroblast growth factor receptor 1)
- GNA11 (G protein subunit alpha 11)
- GPM6B (glycoprotein M6B)
- GTF2IRD1 (GTF2I repeat domain containing 1)
- HRK (harakiri, BCL2 interacting protein)
- ITIH3 (inter-alpha-trypsin inhibitor heavy chain 3)
- ITSN1 (intersectin 1)
- JUP (junction plakoglobin)
- KCNK12 (potassium two pore domain channel subfamily K member 12)
- KCTD7 (potassium channel tetramerization domain containing 7)
- KIR3DL2 (killer cell immunoglobulin like receptor, three Ig domains and long cytoplasmic tail 2)
- LARGE1 (LARGE xylosyl- and glucuronyltransferase 1)
- LCK (LCK proto-oncogene, Src family tyrosine kinase)
- LGR5 (leucine rich repeat containing G protein-coupled receptor 5)
- LILRA2 (leukocyte immunoglobulin like receptor A2)
- MAMLD1 (mastermind like domain containing 1)
- MARCKSL1 (MARCKS like 1)
- MGAT4A (alpha-1,3-mannosyl-glycoprotein 4-beta-N-acetylglucosaminyltransferase A)
- MORC4 (MORC family CW-type zinc finger 4)
- MYRIP (myosin VIIA and Rab interacting protein)
- NPR1 (natriuretic peptide receptor 1)
- NR3C2 (nuclear receptor subfamily 3 group C member 2)
- PARD3 (par-3 family cell polarity regulator)
- PCDHGC5 (protocadherin gamma subfamily C, 5)
- PCLO (piccolo presynaptic cytomatrix protein)
- PDE8B (phosphodiesterase 8B)
- PDGFA (platelet derived growth factor subunit A)
- PLCG1 (phospholipase C gamma 1)
- PLCH1 (phospholipase C eta 1)
- PLVAP (plasmalemma vesicle associated protein)
- POU4F1 (POU class 4 homeobox 1)
- PPFIA1 (PPFI scaffold protein A1)
- PPP3CC (protein phosphatase 3 catalytic subunit gamma)
- PRKD2 (protein kinase D2)
- PTK2 (protein tyrosine kinase 2)
- PXDN (peroxidasin)
- RAPGEF3 (Rap guanine nucleotide exchange factor 3)
- RCBTB2 (RCC1 and BTB domain containing protein 2)
- RGL1 (ral guanine nucleotide dissociation stimulator like 1)
- S100A13 (S100 calcium binding protein A13)
- SCAF4 (SR-related CTD associated factor 4)
- SEMA6A (semaphorin 6A)
- SGCB (sarcoglycan beta)
- SIN3B (SIN3 transcription regulator family member B)
- SLC27A3 (solute carrier family 27 member 3)
- TFIP11 (tuftelin interacting protein 11)
- TPST1 (tyrosylprotein sulfotransferase 1)
- TRAF3IP2 (TRAF3 interacting protein 2)
- UBR4 (ubiquitin protein ligase E3 component n-recognin 4)
- VAMP1 (vesicle associated membrane protein 1)
- WDFY3 (WD repeat and FYVE domain containing 3)
- ZNF423 (zinc finger protein 423)
- ZSWIM8 (zinc finger SWIM-type containing 8)
